Organism: Sus scrofa
Source: miEAA, miRTarBase mature

microRNAs (1):
- ssc-miR-27b-3p

microRNA set: RUNX1
